GO0060742 epithelial cell differentiation involved in prostate gland development
Mus musculus, miEAA, miRWalk GO mature

microRNAs (6):
- mmu-miR-503-5p
- mmu-miR-181a-5p
- mmu-miR-200a-3p
- mmu-miR-466h-5p
- mmu-miR-324-3p
- mmu-miR-9-5p
